Organism: Homo sapiens
Source: miEAA, miRTarBase mature

microRNAs (35):
- hsa-let-7a-5p
- hsa-let-7b-5p
- hsa-let-7c-5p
- hsa-let-7d-5p
- hsa-let-7e-5p
- hsa-let-7f-5p
- hsa-let-7g-5p
- hsa-let-7i-5p
- hsa-miR-124-3p
- hsa-miR-1343-5p
- hsa-miR-139-3p
- hsa-miR-146a-5p
- hsa-miR-146b-5p
- hsa-miR-197-5p
- hsa-miR-298
- hsa-miR-3132
- hsa-miR-3145-5p
- hsa-miR-3150a-3p
- hsa-miR-3175
- hsa-miR-375-3p
- hsa-miR-3925-5p
- hsa-miR-3927-3p
- hsa-miR-4451
- hsa-miR-4458
- hsa-miR-4500
- hsa-miR-498-5p
- hsa-miR-5197-3p
- hsa-miR-6755-5p
- hsa-miR-6763-5p
- hsa-miR-6831-5p
- hsa-miR-6863
- hsa-miR-6892-5p
- hsa-miR-7153-5p
- hsa-miR-939-5p
- hsa-miR-98-5p

microRNA set: LIMD2
